Growth delay due to insulin-like growth factor I resistance
Homo sapiens, Orphanet rare diseases and associated genes

Growth delay due to IGF-I resistance is characterised by variable intrauterine and postnatal growth retardation and elevated serum IGF-I levels. Addition features include variable degrees of intellectual deficit, microcephaly and dysmorphism (broad nasal bridge and tip, smooth philtrum, thin upper and everted lower lips, short fingers, clinodactyly, wide-set nipples and pectus excavatum).

Identifier: ORPHA:73273
Parent terms: is a Rare syndromic intellectual disability without multiple congenital anomalies/dysmorphic syndrome; is a Growth hormone insensitivity syndrome

Associated genes (1):
- IGF1R (insulin like growth factor 1 receptor): disease-causing germline mutation(s), PMID:14657428
